Organism: Danio rerio
Source: ZFIN single-gene phenotypes, by affected structure or process
Aspect: biological process

Genes whose perturbation gives this phenotype (2):
- ddx41 (DEAD-box helicase 41): (disrupted) AB + MO1-ddx41 ZDB-PUB-180627-9
- sting1 (stimulator of interferon response cGAMP interactor 1): (disrupted) AB + MO3-sting1 ZDB-PUB-180627-9

Phenotype: positive regulation of non-canonical NF-kappaB signal transduction
Any process that activates or increases the frequency, rate or extent of the non-canonical NF-kappaB cascade.
Identifier: GO:1901224
Synonyms: activation of non-canonical NF-KB signaling; activation of noncanonical NF-kappaB signaling; activation of noncanonical nuclear factor kappaB (NF-kappaB) pathway; positive regulation of NIK/NF-kappaB cascade; positive regulation of NIK/NF-kappaB signaling; positive regulation of non-canonical NF-KB signaling
Parent terms: is a regulation of non-canonical NF-kappaB signal transduction; is a positive regulation of intracellular signal transduction
Regulates: positively regulates non-canonical NF-kappaB signal transduction
